Transcription factor: ZNF341 (zinc finger protein 341)
Species: Homo sapiens
Database: ChEA3 tissue library, retina
Content: genes co-expressed with the factor in samples of this tissue

Co-expressed genes (300):
NPIPB11, CTD-2514C3.1, VN1R34P, SNX18P1Y, TNFSF12, EFCAB8, TEX38, GPR3, RP11-8L18.2, RP11-169K17.2, NF1P4, CFL1P3, CTAGE15, RP11-18O15.1, SPIN2A, MATN3, BLOC1S3, RPS2P44, KRT83, RP5-979D14.1, FTLP6, MRPS36P2, NF1P6, CD163L1, KLF3P1,
THUMPD3P1, APOH, INCA1, RP11-284B18.3, LLNLR-304A6.2, OR1J1, KLHL10, ASS1P12, LYPD8, C16orf46, OR5B1P, KRTAP19-4, MTCO2P1, NF1P10, RPS2P45, CIMAP2, RP11-1072N2.2, XXBAC-BPG637J10.3, SLC28A1, AC016629.7, MTND3P25, RP13-210D15.8, CH17-132F21.4, CD1B, CTD-2014N11.3,
SPATA31C1, COX6CP15, OR11H13P, RP11-163O19.16, PRR9, RP4-710L4.2, RP11-226P1.1, MTND1P18, MTND6P5, MTCO3P22, RP11-654F3.1, GPBAR1, SPDYE7P, RP13-278H16.2, CTD-3051L14.14, HARBI1, PRAMEF20, MTND4P10, C11orf40, LARP7P4, RP11-189G24.2, PNLIPP1, TSPY5P, MAGEB18, SPDYC,
RP11-526D8.7, OR4F5, USP24P1, MTND4P31, OR6P1, IL13, OR4X1, PRPF19P1, GLULP3, AC005094.2, AWAT1, GGT2P, RP1-241P17.7, LA16C-60G3.7, GOLGA6D, Z95114.7, REG3G, MRPS15P1, TPRG1, OR10P1, OR51A4, RP11-485B17.10, AC023491.2, OR10D3, RP11-216M21.4,
KRT25, RP11-568G20.2, RP11-293B7.1, LARP1P1, CFHR5, RP11-393B14.2, TTC24, CCDC169-SOHLH2, OR8U1, APOC4-APOC2, AKR1B1P6, SOST, KLK1, MTCO2P18, GATA1, OR2M7, CCR5, C11orf21, OR4A2P, ANP32BP1, ICOS, BPIFB3, OR10H5, MTND4LP2, FRG2IP,
SLC39A4, ODCP, RP11-81A1.8, RP1-43O17.1, RP11-576N17.4, RP11-697E23.1, AC016561.1, IGKV5-2, SYF2P1, CTD-2319I12.9, FAM9B, DPP3P1, RP11-212J19.1, FABP12P1, RP11-548K12.12, MAG, SNRPGP6, ABCC6P2, TRMT112P1, HNRNPA3P2, KLF3P2, RP11-453N3.7, RP5-937E21.1, ADGRE3, MRPS18BP2,
VN1R4, KRTAP13-1, KLK4, ERVW-2, SOCS5P2, IL2RB, MMP13, NTF6A, TNFSF8, PDE4DIPP1, AC013269.5, OR5D14, AC008850.3, AC097499.2, IGBP1P5, MTND3P17, SDR42E2, IGLL4P, RP3-358H7.1, RP11-72M10.2, RP11-259P15.1, MTND6P2, OR10J1, MTND2P14, BNIP3P32,
RTL9, RP11-483E23.9, CLDN25, GAPDHP15, GOLGA6L17P, RP11-438P9.2, ACTBP1, SDHCP1, OR5BN2P, POM121L8P, BNIP3P35, RP11-955H22.2, RPS27P5, C19orf84, GS1-600G8.4, SSX4, SSX4B, IGKV1D-37, MRPL50P2, RP11-435I3.1, OR5F2P, OR4K5, TAAR9, IGLV2-33, MRRFP1,
RP13-644M16.3, RP11-558F24.2, IGLV10-67, AP000351.13, CTD-2314B22.2, OR4A46P, KRTAP4-5, OR5G1P, AP000593.6, RP11-344N17.15, GAPDHP53, OR13F1, CTD-2117L12.3, MIPEPP2, RP11-459O16.7, OR5D18, MTCO2P20, CYP2A6, RP11-1036E20.7, RP11-395A23.1, AC007969.4, SLC20A1P1, IGHV3-63, RP11-388E23.4, SNRPGP11,
TXNP7, CTC-457E21.5, SPACA5, OR10X1, MAGEA11, HNRNPA1P65, RP11-340M11.1, CYP2A7P1, RPL31P33, OR10H1, RPEP2, RP11-483E23.7, RP11-477J21.2, OR7E5P, OR4A41P, RP11-101K23.1, RP1-215K18.4, MTND6P12, HSD3BP1, RP11-365P13.6, RP3-455E7.1, OR51A2, RP11-560A7.1, IGKV1D-33, RP11-192C21.3,
RP11-325E5.4, OR7E46P, MTND1P33, HMGB3P5, RP11-341A22.1, CSTP2, OR8H2, SRRM1P2, RP11-568J23.7, UBE2V1P11, RP11-294L11.1, IGHV1OR15-9, CTD-2282P23.1, REXO1L8P, RP11-758I14.2, TRBV14, RP11-417L14.1, TAAR2, RP11-486M3.2, RP11-132M7.2, IGHD3-16, MTCYBP8, RP11-750I4.2, AC019097.7, RP11-472E5.3,
LINC03052, RP11-289I10.3, RP11-178C3.7, ABCD1P3, GPM6BP3, IGKJ3, SS18L2P2, OR4R2P, TRAV15, ELK1P1, HAUS4P1, RP11-557C9.3, DEFB112, RP5-964H19.4, FKBP4P8, SERPINB4, VN1R66P, ADAM6, RP4-592A1.2, AC106883.1, RP11-95P2.4, RAB9BP1, RP11-405F3.2, OR11H2, OR4C15
